# gastrointestinal system cancer

Organism: Rattus norvegicus
Source: Alliance of Genome Resources disease annotations
Further genes annotated only to more specific terms: 1157
Evidence codes: IEA electronic annotation

An organ system cancer located in gastrointestinal tract that is manifested in organs of the gastrointestinal system.

Associated genes (9):
- Cesl1 (carboxylesterase-like 1): implicated via orthology, IEA based on CES1 (Hsa)
- Apc (APC regulator of WNT signaling pathway): implicated via orthology, IEA based on Apc (Dme), Apc2 (Dme)
- Ces1d (carboxylesterase 1D): implicated via orthology, IEA based on CES1 (Hsa)
- Ces1c (carboxylesterase 1C): implicated via orthology, IEA based on CES1 (Hsa)
- Hltf (helicase-like transcription factor): implicated via orthology, IEA based on RAD5 (Sce)
- Ces1f (carboxylesterase 1F): implicated via orthology, IEA based on CES1 (Hsa)
- Smad4 (SMAD family member 4): implicated via orthology, IEA based on SMAD4 (Hsa)
- Ces1a (carboxylesterase 1A): implicated via orthology, IEA based on CES1 (Hsa)
- Apc2 (APC regulator of WNT signaling pathway 2): implicated via orthology, IEA based on Apc (Dme), Apc2 (Dme)

Identifier: DOID:3119
Synonyms: cancer of digestive system; cancer of gastrointestinal tract; cancer of the digestive system; cancer of the gastrointestinal tract; digestive system cancer; digestive system cancers
Parent terms: is a organ system cancer; is a Gastrointestinal Neoplasms
Child terms with annotated genes: gastrointestinal carcinoma (2); pharynx cancer (80); hepatobiliary system cancer (667); gastroesophageal cancer (1); intestinal cancer (538); stomach cancer (264); esophageal cancer (160); oral cavity cancer (131); gastrointestinal lymphoma (1); gastrointestinal stromal tumor (16)
